# NCI H23

Organism: Homo sapiens
Source: Enrichr library NCI-60 Cancer Cell Lines
Set type: genes highly expressed in a cancer cell line relative to other lines
Resource: http://biogps.org/downloads/

Genes (414):
PDIA6, NEUROG3, DTNB, VWA5A, MYCL, ZNF354A, DEDD, LRRC23, XPOT, ADAM17, PRR4, CYP3A43, NFIL3, TOB2, WDR45, TGFB1, MLF2, TAF12, SLC39A4, CMC4, TRO, NTS, PPP4R3B, PART1, KIF25-AS1,
LOC100287025, OSER1, IFT52, GZMH, MAFK, CES1P1, IFNA17, TCIM, OPCML, LAMP3, MBTPS1, ERCC6L, AGMAT, KCMF1, TGIF1, SHC1, IL6ST, KDM5A, PLTP, SEC14L4, RAD54B, CSF2, ID3, BICRAL, KDM2A,
KCNJ6, SMG6, OR7E37P, RAB22A, APC, STAU1, BICD1, ING4, CHGB, INO80B, BET1, BHMT, FKBP4, FAM53C, FBXO11, TOX4, AP5Z1, EPOR, AAR2, NEMP1, FOXI1, PIAS4, CLBA1, AURKA, PRCC,
MRPL24, TLE2, E2F6, EFR3A, NUDT1, PDE4B, IFNGR2, TAB2, PTMS, TSLIG2, RPN2, NCOR2, CLEC1A, HMCES, MRTFB, UBTF, KCNB1, RPL8, NCLN, MCL1, EFCAB11, HRG, NBN, CEBPB, PDE7B,
ZMYM1, WDR5B, PSMD4, CATSPERZ, STAT5B, NRDC, ATP1B3, PEX10, ADAR, ZNF467, RPS6KB2, SCRIB, WNT2, RB1CC1, SCD5, WDCP, H1-1, ATG101, FHL1, PHF20L1, CHRNA9, EGR4, MTHFR, SPEF1, MAN2B2,
DHX57, PPP6R3, TGOLN2, MRGBP, GRK6, DDX27, FOXJ2, KIF25, PTP4A1, STX4, UNC50, DUOX1, NAB2, SLC2A3, HSF1, FBXO2, NRL, ZFTRAF1, TIMP1, LIF, ZNF268, PLEKHG3, ZNF250, CHST2, ELMO2,
MTERF3, RALGAPB, CTTN, CYP2C9, PYHIN1, HS2ST1, HSPA4, XCR1, CPE, ZNF16, TAF1B, NIPBL, RAE1, CLIP1, ABCA11P, GNMT, SPATA2L, DAP3, UBE4B, NADK, DDIT3, RETREG2, H3-4, ZMYM4, TMEM63A,
DFFA, AGO2, CPTP, SLC50A1, LOC100130955, ABCA7, CDK17, CCNT1, TRMT61B, GMEB2, SBNO1, PSMA7, GSTP1, ZNF623, CAMP, IFNA4, VIPR2, ATP5F1E, GAB1, CCT4, GABARAPL1, ICAM5, CYP2E1, NR4A2, LAGE3,
PCSK6, EGR1, KLRC3, ACTR5, CD40, FADD, SKI, CADM4, IGF1R, PDZD7, PDS5A, TFAP2C, TGS1, FOXE1, PRELID3B, ARNT, NELFCD, THOC1, OPLAH, GPR50, FBXO42, STAB2, ATP2B1, CA1, RNF114,
OSMR, SERINC3, HBP1, PPP1CA, GTF3C2, AIP, SOS1, THADA, FOXC1, SLC35H1, ZNF217, PNRC1, OR2H2, GEMIN6, TBKBP1, DRICH1, RPL39L, DENND5B, GTPBP4, ARL14, CEBPD, RBFOX2, KCNK15, TCFL5, POMZP3,
DNAJC16, NCOA3, MAGED2, NCSTN, DGUOK, SIK3, LRCH3, TG, CCDC85C, R3HDM2, UTS2, NCOA2, QTMAN, RASSF8, NDUFS8, DOCK6, SMG5, RPS6KA6, GRINA, SPRED2, SH3GL3, NFKB2, HSD17B10, SARM1, CLU,
SLC2A4RG, IGHMBP2, POGK, SCNN1B, PCMTD2, SEM1, CYP20A1, C1RL, PNMA3, CSTF1, IER2, PRND, PCOLCE2, LOC388796, SP3, ZFR, MAP7D3, C1GALT1C1, MBD5, DCAF8, TTPAL, C8orf33, CA11, ISG20L2, PTP4A2,
CR1, PTK2, SPATA6, OPRPN, TMEM134, OTOF, CKS1B, DZIP3, IL36A, PDGFRL, LANCL1, SUPT7L, SENP6, UBE2Q1, TMEM41B, ZNF7, ZKSCAN3, ADRA2C, MYCN, SLC52A2, DENND1A, NFE2L2, ADAM20, RBM12, CACNA1I,
JUND, CCL5, NPFF, ERF, AGRN, OSGIN2, TFCP2, HSF4, SNRPG, DHRS12, CTSV, ADCYAP1R1, HTATSF1, DNAI4, PBXIP1, KMT5B, GPR37, ASTE1, OS9, TRMT9B, AP4S1, S100A11, EMC9, NFU1, DUSP11,
HS1BP3, TSPYL2, B4GALT3, BASP1, PDX1, ZMYND11, CHMP1B, STYK1, PNO1, CACNA1F, UBE2B, ZNF696, NR4A1, RUVBL1, ECEL1, CTDSP2, ESR2, DLGAP1, RPS21, STAT3, METTL4, THNSL2, CPT1A, ETF1, ZFP64,
GPATCH8, COX5B, CREM, FAF2, GSS, SLC38A2, MAP3K14, EXOSC4, ACP1, BMP5, MRPL52, MYO7A, AMELY, BRINP3, SPOCK2, PFDN4, MEP1B, FCHO1, BCL9, OCRL, TNFSF10, FPGT, PIGF, PPP4R3A, PALMD,
ARMCX2, SYT5, CER1, RBBP9, MFN1, GPR157, GABRD, KHNYN, RIC8B, PPFIA1, TFPI2, NCOA6, ATF6, ARF3
